# Intervertebral Disc Displacement

Organism: Homo sapiens
Source: Rat Genome Database disease ontology annotations
Evidence codes: EXP inferred from experiment; IDA direct assay; IEA electronic annotation; IEP expression pattern; IMP mutant phenotype; ISO sequence orthology

An INTERVERTEBRAL DISC in which the NUCLEUS PULPOSUS has protruded through surrounding ANNULUS FIBROSUS. This occurs most frequently in the lower lumbar region.

Genes annotated directly (18):
- VDR (vitamin D receptor): IEA from GAD PMID:15118671
- IGF1 (insulin like growth factor 1): ISO PMID:21037532
- CX3CR1 (C-X3-C motif chemokine receptor 1): ISO PMID:21224760
- APOA4 (apolipoprotein A4): IEP PMID:16372267
- KMT2D (lysine methyltransferase 2D): severity, IEP PMID:32599142
- GC (GC vitamin D binding protein): IEP PMID:16868893
- CTSL (cathepsin L): ISO PMID:15758467
- COL11A1 (collagen type XI alpha 1 chain): EXP from CTD PMID:17999364
- MIR223 (microRNA 223): disease progression, IEP PMID:28460630
- AKT1 (AKT serine/threonine kinase 1): disease progression, IEP PMID:21590431
- TNF (tumor necrosis factor): ISO PMID:24826482
- IL33R (interleukin 33 receptor): ISO PMID:29329586
- IL33 (interleukin 33): ISO PMID:29329586
- HIF1A (hypoxia inducible factor 1 subunit alpha): severity, IDA PMID:33455530
- CX3CL1 (C-X3-C motif chemokine ligand 1): ISO PMID:21224760
- HTR2A (5-hydroxytryptamine receptor 2A): treatment, ISO PMID:25584948
- TNFRSF1B (TNF receptor superfamily member 1B): IMP PMID:21057386
- BDNF (brain derived neurotrophic factor): ISO PMID:14615047

Identifier: DOID:9006086
Synonyms: Disk Prolapse; Disk Prolapses; Herniated Disc; Herniated Discs; Herniated Disk; Herniated Disks
Parent terms: is a spinal disease; is a Intervertebral Disc Disease
